Disease: autosomal dominant cerebral arteriopathy with subcortical infarcts and leukoencephalopathy 1
Species: Drosophila melanogaster
Database: Alliance of Genome Resources disease annotations
Description: A CADASIL characterized by migraine, strokes, and white matter lesions that has material basis in heterozygous mutation in the NOTCH3 gene on chromosome 19p13.
Identifier: DOID:0111035
Synonyms: autosomal dominant cerebral arteriopathy with subcortical infarcts and leukoencephalopathy type 1; CADASIL 1; CADASIL1; cerebral arteriopathy with subcortical infarcts and leukoencephalopathy 1; hereditary dementia, multi-infarct type
Parent terms: is a autosomal dominant disease; is a CADASIL
Evidence codes: IEA electronic annotation

Associated genes (1):
- N (Notch): implicated via orthology, IEA based on NOTCH3 (Hsa), Notch3 (Mmu), Notch3 (Rno)
